Organism: Drosophila melanogaster
Source: FlyBase phenotype annotations (phenotypic class, or the anatomical structure affected)

Genes whose perturbation gives this phenotype (4):
- asp (abnormal spindle): asp<1> PMID:11352927
- Klp61F (Kinesin-like protein at 61F): Klp61F<07012> PMID:15367580
- polo (polo): polo<1> (female) PMID:10954431
- Syx13 (Syntaxin 13): Syx13<ff16> (male) PMID:11732848

Phenotype: meiotic telophase II
